Organism: Homo sapiens
Source: ChEA3 tissue library, muscle
Content: genes co-expressed with the factor in samples of this tissue

Co-expressed genes (300):
GPI, SLC26A6, MNMIP1, AKAP8L, RCOR2, KDM4B, BNIP3, FGF11, TMEM74B, ARHGAP45, KCNN1, CASKIN1, PPP1R13L, ENO2, ZNF692, NARF, VEGFA, NCKIPSD, EFNA3, HID1, HK1, PFKP, DOC2GP, PFKFB4, HK2,
TLE6, C19orf67, GOLGA2P7, MPP2, TRMU, DHRS13, RIMKLA, PTH1R, DDX41, BEND5, FAM162A, PI4KAP2, RASSF7, PRKCZ, CRACR2B, RAB20, KISS1R, SEMA4B, FAM131C, POFUT4, SLC2A1, YJEFN3, TPI1, LMNTD2, PGK1,
AMT, ABCD4, INHA, ABCA7, KLC4, RAP1GAP, CDC42BPG, SLC2A3, ADCY8, NYAP1, NMB, OBSL1, GGA2, C2orf72, WSB1, CASP9, NAA40, PRDM16, MST1, CAMSAP3, OR2H2, CLK3, MTFP1, KMT5C, ZMYM3,
KDM3A, GABBR1, PI4KAP1, BMP7, ARID3B, RHPN1, KRT19, GBA2, PRR36, RHOT2, ZNF467, TSPOAP1, UBE2O, PRKRIP1, ARHGEF16, KCNJ5, GATA5, CABIN1, DCST2, FOXH1, REEP6, TRPM4, RTN4RL1, ENO1, MXI1,
NDRG4, ZNF775, LPCAT4, BAZ2A, PDK1, NELFA, ADCY6, EXTL3, SLC30A3, ARG2, TOP3B, TGIF2, ZSCAN18, TBX10, EFNA1, GOLGA8A, PPP1R13B, MADD, HDAC6, PCP2, SNRNP70, RNF44, GJA3, PTOV1, TMC6,
TMEM63B, EZR, F11R, TESC, PAQR6, ZSWIM5, MATCAP1, VPS37D, RP11-5P18.10, PPFIA4, PLEKHH1, CCNB1IP1, KAT2A, PHF21B, FBXO44, CEP131, JPH3, MICAL3, RAB6B, ICAM5, PHKA2, ADGRB2, NINL, JMJD7-PLA2G4B, DDX24,
ACP6, EFNB3, FAM219A, DDIT4, LSR, KDM5C, LDHA, KDM5B, DIPK1B, KRT8P8, PAN2, SAMD1, HDAC5, FUT5, NRTN, MIF, EPOR, CLDN9, DOT1L, SEPTIN12, ZNF653, MAPK4, LLGL2, OSBPL2, GAL3ST3,
INSIG2, SLC26A11, HAGHL, HSDL1, CLCNKA, MAT1A, RALGDS, PPP1R26, RRP7BP, PPFIA3, SHC2, SEMA4G, SORCS3, MAN1C1, HEY2, SAMD10, STRCP1, TAFA4, ANO8, PNCK, MAPKBP1, GGA3, SYNDIG1L, SLC25A29, SYNGR3,
ZNF444, PLA2G4B, RNF207, ST6GAL1, AFDN, XRCC1, GRIPAP1, RUNDC1, DENND1C, COL23A1, APBB1, MAP4K2, DPH7, ESPN, BIK, PLPPR3, WDR6, SMIM10L2A, EGLN1P1, RASGRP2, SAFB, CYFIP2, UNC119, STX16-NPEPL1, CLDN19,
GSE1, POLM, SETDB1, RBM6, GALT, ZNF211, TMEM200C, ACVR1B, MBD1, SAFB2, PCSK4, ZNF446, CEP250, SLC4A3, NFRKB, PDK3, CCDC85C, ELFN1, RIMS3, HMGCLL1, FAM3A, UNCX, AK4, MKRN1, ISM2,
KIFC2, FGF18, LYZL4, WDR86, TBKBP1, INTS3, KCNC3, KCNIP2, GIPR, ODAM, TMEM161A, KCNH2, KRABD3, KCNQ1, SREBF2, TM7SF2, PGAM1, PPP1R3E, MYBPC3, FBH1, HIC2, DNM2, AP1G2, TMEM120B, DDR1,
MMS19, NEFL, CLK2, LMTK3, PNMA3, ALDOC, OGDHL, MMP15, EMC10, CMTR1, FOXP4, TMEM259, CES4A, GTPBP1, JUP, RAB38, HCN4, KLHL14, MARK2, VSTM2L, CFAP77, USP28, STK35, ERO1A, MIGA2

Transcription factor: ANKZF1 (ankyrin repeat and zinc finger peptidyl tRNA hydrolase 1)
